regulation of proteasome assembly (GO:0090364)
Homo sapiens, miEAA, GO Annotations indirect mature

microRNAs (28):
hsa-miR-7106-5p hsa-miR-6779-5p hsa-miR-6785-5p hsa-miR-149-3p hsa-miR-3689b-3p hsa-miR-6780a-5p hsa-miR-6769b-5p hsa-miR-541-3p hsa-miR-1233-5p hsa-miR-147a hsa-miR-6867-5p hsa-miR-375-3p hsa-miR-92a-2-5p hsa-miR-574-5p hsa-miR-3689a-3p hsa-miR-4728-5p hsa-miR-5010-3p hsa-miR-6769a-5p hsa-miR-6818-5p hsa-miR-3689c hsa-miR-6799-5p hsa-miR-6883-5p hsa-miR-6778-5p hsa-miR-1273h-5p hsa-miR-654-5p
hsa-miR-3911 hsa-miR-30b-3p hsa-miR-644a
